# decreased cell population growth on gluconate carbon source

Organism: Schizosaccharomyces pombe
Source: PomBase single-locus phenotype annotations

A vegetative cell population growth phenotype in which cell growth is decreased relative to normal in a medium containing gluconate as the carbon source.

Genes whose perturbation gives this phenotype (2):
- ssp2 (AMP-activated serine/threonine-protein kinase catalytic subunit Ssp2): ssp2-T189A (amino_acid_mutation, Overexpression, cell growth assay) PMID:27604537; ssp2delta (deletion, cell growth assay) PMID:27604537
- ght3 (plasma membrane gluconate:proton symporter Ght3): ght3delta (deletion, cell growth assay) PMID:10735857

Further genes annotated to more specific terms (13):
- rst2 (DNA-binding transcription factor, glucose starvation sensing, Rst2)
- rip1 (ubiquinol--cytochrome-c reductase catalytic subunit Rip1)
- cgs1 (cAMP-dependent protein kinase regulatory subunit Cgs1)
- cox8 (cytochrome c oxidase subunit VIII)
- coa5 (cytochrome c oxidase assembly protein Coa5)
- qcr6 (ubiquinol-cytochrome-c reductase complex subunit 8)
- cox19 (Cu chaperone)
- cox6 (cytochrome c oxidase subunit VI)
- qcr2 (ubiquinol-cytochrome-c reductase complex core protein Qcr2)
- cyc3 (cytochrome c heme lyase)
- sco1 (copper chaperone Sco1)
- cox4 (cytochrome c oxidase subunit IV)
- qcr9 (ubiquinol--cytochrome-c reductase subunit 9)

Identifier: FYPO:0001830
Synonyms: decreased vegetative cell growth on gluconate carbon source; reduced cell growth on gluconate carbon source
Parent terms: is a decreased vegetative cell population growth
Child terms with annotated genes: abolished cell population growth on gluconate carbon source (13)
